MYLIP (Homo sapiens): relations recorded in MSigDB transcription factor motif sets

MYLIP has its expression controlled by ARNT; CEBPA; ETS2; FOXJ1; MAX; MYC; SP1; SREBF1; TCF3.